Organism: Homo sapiens
Source: Human Phenotype Ontology gene annotations

Genes with this phenotype in their diseases (23):
- UQCC3 (ubiquinol-cytochrome c reductase complex assembly factor 3): mitochondrial complex III deficiency nuclear type 9 (OMIM:616111, 1/1)
- SUCLG1 (succinate-CoA ligase GDP/ADP-forming subunit alpha): mitochondrial DNA depletion syndrome 9 (OMIM:245400, 3/3)
- TMEM126B (transmembrane protein 126B): mitochondrial complex I deficiency, nuclear type 29 (OMIM:618250, 2/3)
- NDUFB10 (NADH:ubiquinone oxidoreductase subunit B10): mitochondrial complex 1 deficiency, nuclear type 35 (OMIM:619003, 1/1)
- TRMT10C (tRNA methyltransferase 10C, mitochondrial RNase P subunit): combined oxidative phosphorylation defect type 30 (OMIM:616974, 1/2)
- PDHA1 (pyruvate dehydrogenase E1 subunit alpha 1): pyruvate dehydrogenase E1-alpha deficiency (OMIM:312170, 1/2)
- MPV17 (mitochondrial inner membrane protein MPV17): mitochondrial DNA depletion syndrome 6 (hepatocerebral type) (OMIM:256810, 5/6)
- NDUFA10 (NADH:ubiquinone oxidoreductase subunit A10): mitochondrial complex I deficiency, nuclear type 22 (OMIM:618243, 1/1)
- SDHA (succinate dehydrogenase complex flavoprotein subunit A): mitochondrial complex II deficiency, nuclear type 1 (OMIM:252011, 1/1)
- MRPL3 (mitochondrial ribosomal protein L3): combined oxidative phosphorylation defect type 9 (OMIM:614582, 1/1)
- IBA57 (iron-sulfur cluster assembly factor IBA57): multiple mitochondrial dysfunctions syndrome 3 (OMIM:615330, 1/1)
- PDSS1 (decaprenyl diphosphate synthase subunit 1): deafness-encephaloneuropathy-obesity-valvulopathy syndrome (OMIM:614651, 2/2)
- PRORP (protein only RNase P catalytic subunit): combined oxidative phosphorylation deficiency 54 (OMIM:619737, 1/8)
- CYC1 (cytochrome c1): mitochondrial complex III deficiency nuclear type 6 (OMIM:615453, 2/2)
- TSFM (Ts translation elongation factor, mitochondrial): fatal mitochondrial disease due to combined oxidative phosphorylation defect type 3 (OMIM:610505, 1/2)
- BCS1L (BCS1 ubiquinol-cytochrome c reductase complex chaperone): mitochondrial complex III deficiency nuclear type 1 (OMIM:124000, 2/2)
- NDUFS4 (NADH:ubiquinone oxidoreductase subunit S4): mitochondrial complex I deficiency, nuclear type 1 (OMIM:252010, 1/2)
- GFM1 (G elongation factor mitochondrial 1): hepatoencephalopathy due to combined oxidative phosphorylation defect type 1 (OMIM:609060, 2/2)
- MDH2 (malate dehydrogenase 2): developmental and epileptic encephalopathy, 51 (OMIM:617339, 3/3)
- HS6ST2 (heparan sulfate 6-O-sulfotransferase 2): Paganini-Miozzo syndrome (OMIM:301025, 1/2)
- NDUFA9 (NADH:ubiquinone oxidoreductase subunit A9): mitochondrial complex I deficiency, nuclear type 26 (OMIM:618247, 1/1)
- COQ8A (coenzyme Q8A): autosomal recessive ataxia due to ubiquinone deficiency (OMIM:612016, 1/2)
- SCO2 (synthesis of cytochrome C oxidase 2): cardioencephalomyopathy, fatal infantile, due to cytochrome c oxidase deficiency 1 (OMIM:604377, 1/3)

Phenotype: Elevated lactate:pyruvate ratio
An abnormal increase in the molar ratio of lactate to pyruvate in the blood circulation.
Identifier: HP:0032653
Parent terms: is a Abnormality of acid-base homeostasis
